Relations of Homo sapiens MYO1E in curated interaction databases, through Pathway Commons

MYO1E interacts with ACTB (IntAct/BioGRID/HPRD) [PMID 11940582, 26496610, 35831314]; ADAM10 (IntAct) [PMID 25036101]; AKAP8 (BioGRID) [PMID 35831314]; ANAPC5 (BioGRID) [PMID 35831314]; ANKRD50 (BioGRID) [PMID 33961781]; ANLN (IntAct/BioGRID) [PMID 26496610, 31586073]; ARHGAP21 (BioGRID) [PMID 35271311]; ARL14EP (IntAct) [PMID 21458045]; ARPC4 (BioGRID) [PMID 26344197]; ASNS (BioGRID) [PMID 22863883]; ATIC (BioGRID) [PMID 22863883]; AURKB (BioGRID) [PMID 31586073]; BTF3 (BioGRID) [PMID 33644029]; CALM1 (BioGRID) [PMID 33961781, 35271311]; CALM2 (BioGRID) [PMID 33961781, 35271311]; CALM3 (BioGRID) [PMID 33961781, 35271311]; CAND1 (BioGRID) [PMID 26344197]; CAPNS1 (BioGRID) [PMID 22863883]; CAPZA2 (IntAct/BioGRID) [PMID 26496610]; CAVIN1 (BioGRID) [PMID 35831314]; CAVIN2 (BioGRID) [PMID 35831314]; CBL (DIP) [PMID 9367879]; CBX3 (BioGRID) [PMID 35271311]; CC2D1A (BioGRID) [PMID 35831314]; CDC42 (BioGRID) [PMID 31871319].
MYO1E interacts with CDK9 (BioGRID) [PMID 26209609]; CFTR (IntAct) [PMID 29924966, 36012204]; CHMP4B (BioGRID) [PMID 31586073]; CHMP4C (BioGRID) [PMID 31586073]; CIT (BioGRID) [PMID 31586073]; CLIC6 (IntAct) [PMID 35914814]; CNN3 (BioGRID) [PMID 35831314]; CREBBP (BioGRID) [PMID 32238831]; CTBP1 (IntAct) [PMID 31041561]; CTDSPL2 (BioGRID) [PMID 35271311]; CTTN (BioGRID) [PMID 26344197]; CUL1 (IntAct/BioGRID) [PMID 21145461]; DBN1 (IntAct/BioGRID) [PMID 26496610]; DIAPH1 (BioGRID) [PMID 22939629]; DNASE1L2 (BioGRID) [PMID 35271311]; DNM1 (IntAct) [PMID 17257598]; DNM2 (IntAct) [PMID 17257598]; DPYSL5 (BioGRID) [PMID 35831314]; DTNA (BioGRID) [PMID 22939629]; DYRK1A (BioGRID) [PMID 30979931]; ECT2 (BioGRID) [PMID 31586073]; EEF1D (BioGRID) [PMID 33029523]; EFTUD2 (BioGRID) [PMID 28515276]; EMC4 (BioGRID) [PMID 27342126]; EMD (BioGRID) [PMID 17620012].
MYO1E interacts with ENO1 (BioGRID) [PMID 22658674]; ESR2 (BioGRID) [PMID 29509190]; FBP1 (BioGRID) [PMID 32041737]; FBXW7 (BioGRID) [PMID 33658012]; FGD5 (BioGRID) [PMID 33762435]; FLNA (IntAct/BioGRID) [PMID 26496610]; FNBP1 (BioGRID) [PMID 26344197]; GAGE5 (BioGRID) [PMID 33961781]; H1-0 (BioGRID) [PMID 35271311]; H1-10 (BioGRID) [PMID 35271311]; H1-3 (BioGRID) [PMID 35271311]; H2AC14 (BioGRID) [PMID 35271311, 35831314]; H2AC18 (BioGRID) [PMID 35271311]; H2AC19 (BioGRID) [PMID 35271311]; H2AZ1 (BioGRID) [PMID 35271311]; H2BC5 (BioGRID) [PMID 35271311]; H4C1 (BioGRID) [PMID 35271311]; H4C11 (BioGRID) [PMID 35271311]; H4C12 (BioGRID) [PMID 35271311]; H4C13 (BioGRID) [PMID 35271311]; H4C14 (BioGRID) [PMID 35271311]; H4C15 (BioGRID) [PMID 35271311]; H4C16 (BioGRID) [PMID 35271311]; H4C2 (BioGRID) [PMID 35271311]; H4C3 (BioGRID) [PMID 35271311].
MYO1E interacts with H4C4 (BioGRID) [PMID 35271311]; H4C5 (BioGRID) [PMID 35271311]; H4C6 (BioGRID) [PMID 35271311]; H4C8 (BioGRID) [PMID 35271311]; H4C9 (BioGRID) [PMID 35271311]; HDAC6 (BioGRID) [PMID 35676659]; HIRIP3 (BioGRID) [PMID 35831314]; HNRNPUL2 (BioGRID) [PMID 35831314]; HRAS (IntAct) [PMID 34591642]; IFI16 (BioGRID) [PMID 33961781]; ILF3 (BioGRID) [PMID 22939629]; IQGAP1 (IntAct/BioGRID) [PMID 26496610]; ISG15 (BioGRID) [PMID 33024031]; ISOC1 (BioGRID) [PMID 22863883]; KIF14 (BioGRID) [PMID 31586073]; KIF20A (BioGRID) [PMID 31586073]; KIF22 (BioGRID) [PMID 35271311]; KIF23 (BioGRID) [PMID 31586073]; KMT2A (BioGRID) [PMID 35271311]; KRAS (BioGRID) [PMID 30639242]; LGALS3 (BioGRID) [PMID 26344197]; LIMA1 (IntAct/BioGRID) [PMID 26496610]; LMO7 (BioGRID) [PMID 35831314]; LRRFIP1 (BioGRID) [PMID 35831314]; LTB4R2 (IntAct/BioGRID) [PMID 28298427].
MYO1E interacts with LYN (BioGRID) [PMID 34079125]; MAB21L2 (IntAct/BioGRID) [PMID 30833792]; MALL (BioGRID) [PMID 33961781]; MAP1B (BioGRID) [PMID 35831314]; MAPRE1 (IntAct/BioGRID) [PMID 26496610]; MCTS1 (BioGRID) [PMID 22863883]; MICB (IntAct/BioGRID) [PMID 30833792]; MLLT1 (BioGRID) [PMID 35831314]; MOV10 (BioGRID) [PMID 22658674, 22939629]; MYC (BioGRID) [PMID 35013218]; MYH11 (BioGRID) [PMID 22939629]; MYH9 (IntAct/BioGRID) [PMID 26344197, 26496610, 35831314]; MYO18A (IntAct/BioGRID) [PMID 26496610]; MYO19 (IntAct/BioGRID) [PMID 26496610]; MYO1C (BioGRID) [PMID 35271311]; MYO5A (BioGRID) [PMID 26344197]; MYO5C (IntAct/BioGRID) [PMID 26496610]; NCBP2 (IntAct) [PMID 32960270]; NHLRC2 (BioGRID) [PMID 30397336]; NSD2 (BioGRID) [PMID 35271311]; NUDCD2 (BioGRID) [PMID 32665550]; NUMA1 (BioGRID) [PMID 35271311]; NUP35 (BioGRID) [PMID 32344865]; NXF1 (BioGRID) [PMID 22658674]; OCRL (IntAct) [PMID 25107275].
MYO1E interacts with OGFOD1 (BioGRID) [PMID 22863883]; OSTF1 (IntAct/BioGRID) [PMID 28514442, 33961781, 35271311]; PAFAH1B1 (BioGRID) [PMID 22863883]; PAN2 (BioGRID) [PMID 23398456]; PARP1 (BioGRID) [PMID 35013556, 35271311]; PARP2 (BioGRID) [PMID 35271311]; PDE4B (BioGRID) [PMID 34039624]; PDGFRB (IntAct/BioGRID) [PMID 26496610]; PDIA4 (BioGRID) [PMID 22863883]; PDLIM7 (IntAct/BioGRID) [PMID 26496610]; PLEKHA4 (BioGRID) [PMID 31091453]; PLPBP (BioGRID) [PMID 22863883]; PPA1 (BioGRID) [PMID 26344197]; PPP1CB (IntAct/BioGRID) [PMID 26496610]; PPP1CC (BioGRID) [PMID 30344098]; PRC1 (BioGRID) [PMID 31586073]; PTP4A3 (BioGRID) [PMID 33961781]; RAC1 (IntAct/BioGRID) [PMID 27173435, 31871319]; RAC2 (BioGRID) [PMID 31871319]; RAC3 (BioGRID) [PMID 31871319]; RAD18 (BioGRID) [PMID 35831314]; RAD50 (BioGRID) [PMID 35271311]; RAF1 (BioGRID) [PMID 36244648]; RBBP4 (BioGRID) [PMID 35831314]; REEP5 (BioGRID) [PMID 35831314].
MYO1E interacts with RFFL (BioGRID) [PMID 30659120]; RHOA (BioGRID) [PMID 31871319]; RHOB (BioGRID) [PMID 31871319, 34079125]; RHOC (BioGRID) [PMID 31871319]; RHOF (BioGRID) [PMID 31871319]; RHOG (BioGRID) [PMID 31871319]; RHOJ (BioGRID) [PMID 31871319]; RHOQ (BioGRID) [PMID 31871319]; RHOU (BioGRID) [PMID 31871319]; RHOV (BioGRID) [PMID 31871319]; RIF1 (BioGRID) [PMID 35271311]; RIPK4 (IntAct) [PMID 35914814]; RNF20 (BioGRID) [PMID 22939629]; RPA1 (BioGRID) [PMID 24332808]; RPA2 (BioGRID) [PMID 24332808]; RPA3 (BioGRID) [PMID 24332808]; RPS27A (BioGRID) [PMID 35271311]; RUVBL1 (BioGRID) [PMID 35831314]; RUVBL2 (BioGRID) [PMID 35831314]; S100B (BioGRID) [PMID 33961781]; SH3BGRL (BioGRID) [PMID 33961781]; SHMT2 (BioGRID) [PMID 22658674]; SIRT1 (BioGRID) [PMID 35831314]; SLC33A1 (IntAct/BioGRID) [PMID 26496610]; SLITRK2 (BioGRID) [PMID 33961781].
MYO1E interacts with SMARCA1 (BioGRID) [PMID 35271311]; SMARCA5 (BioGRID) [PMID 35271311]; SMARCC1 (BioGRID) [PMID 35831314]; SMURF1 (BioGRID) [PMID 34662580]; SNRNP40 (BioGRID) [PMID 35831314]; SNRPF (BioGRID) [PMID 22863883]; SOX2 (BioGRID) [PMID 21280222]; SP1 (BioGRID) [PMID 22266860]; SPTAN1 (BioGRID) [PMID 35831314]; SRPK2 (BioGRID) [PMID 26167880]; STAU1 (BioGRID) [PMID 36232890]; STK26 (BioGRID) [PMID 22863883]; STMN1 (BioGRID) [PMID 26344197]; SUZ12 (BioGRID) [PMID 35271311]; SYNJ1 (IntAct) [PMID 17257598]; SYNPO (IntAct/BioGRID) [PMID 26496610]; TBCB (BioGRID) [PMID 22863883]; TCF20 (BioGRID) [PMID 35831314]; THRAP3 (BioGRID) [PMID 35831314]; TIPARP (BioGRID) [PMID 35439318]; TMSB4Y (BioGRID) [PMID 33961781]; TNPO1 (BioGRID) [PMID 35831314]; TOP3B (BioGRID) [PMID 35748872]; TPX2 (BioGRID) [PMID 33961781]; TRIM25 (BioGRID) [PMID 29117863].
MYO1E interacts with TRIM37 (BioGRID) [PMID 33194618]; TRIM67 (BioGRID) [PMID 36215168]; TRMT10C (BioGRID) [PMID 35831314]; U2AF2 (BioGRID) [PMID 35831314]; UBE2V2 (BioGRID) [PMID 33961781]; UNC45A (IntAct/BioGRID) [PMID 28514442, 33961781]; VIRMA (BioGRID) [PMID 29507755]; WDR5 (BioGRID) [PMID 33022573, 35831314]; YWHAH (BioGRID) [PMID 22863883]; ZNF764 (IntAct/BioGRID) [PMID 28514442, 33961781]; ZRANB1 (BioGRID) [PMID 35944360].
MYO1E is in a complex with ACTB (CORUM) [PMID 17620012]; CNN3 (CORUM) [PMID 17620012]; EMD (CORUM) [PMID 17620012]; LMO7 (CORUM) [PMID 17620012]; MYH9 (CORUM) [PMID 17620012]; SIKE1 (CORUM) [PMID 17620012]; SPTAN1 (CORUM) [PMID 17620012].